# combined T cell and B cell immunodeficiency

Organism: Xenopus laevis
Source: Alliance of Genome Resources disease annotations
Evidence codes: IEA electronic annotation

A primary immunodeficiency disease characterized by impaired T cell-mediated immunity and impaired B cell mediated humoral immunity.

Associated genes (3):
- il2rg.L (interleukin 2 receptor subunit gamma L homeolog): implicated via orthology, IEA based on IL2RG (Hsa)
- cd40lg.S (CD40 ligand (TNF superfamily, member 5, hyper-IgM syndrome) S homeolog): implicated via orthology, IEA based on CD40LG (Hsa)
- cd40lg.L (CD40 ligand (TNF superfamily, member 5, hyper-IgM syndrome) L homeolog): implicated via orthology, IEA based on CD40LG (Hsa)

Further genes annotated to more specific terms (30):
bach2.L, bach2.S, bcl10.L, bcl10.S, cd40.L, cd40.S, ctnnbl1.L, ctnnbl1.S, dock2.L, dock2.S, fermt3.L, ikbkb.L, ikbkg.L, il21r.L, il21r.S, itgb2.L, ivns1abp.L, ivns1abp.S, lig4.L, magt1.L, magt1.S, pgm3.L, pik3r1.L, pik3r1.S, pnp.L,
pnp.S, pold1.L, relb.L, relb.S, tlr8.L

Identifier: DOID:628
Synonyms: CIDX; combined T and B cell immunodeficiency; congenital combined immunodeficiency; IMD6; immunodeficiency 6; XCID
Parent terms: is a X-linked monogenic disease; is a combined immunodeficiency
Child terms with annotated genes: DNA ligase IV deficiency (1); CD40 ligand deficiency (3); immunodeficiency with hyper IgM type 3 (2); immunodeficiency 98 (1); immunodeficiency 99 (2); immunodeficiency 120 (1); X-linked immunodeficiency with magnesium defect, Epstein-Barr virus infection, and neoplasia (2); immunodeficiency 37 (2); immunodeficiency 36 (2); immunodeficiency 40 (2); immunodeficiency 23 (1); immunodeficiency 60 (2); immunodeficiency 15A (1); immunodeficiency 56 (2); immunodeficiency 53 (2); immunodeficiency 70 (2); purine nucleoside phosphorylase deficiency (2); leukocyte adhesion deficiency (2)
